# pontocerebellar hypoplasia type 8

Organism: Danio rerio
Source: Alliance of Genome Resources disease annotations
Evidence codes: IEA electronic annotation; TAS traceable author statement

A pontocerebellar hypoplasia that is characterized by delayed psychomotor development, chorea, hypotonia, spasticity and visual defects, has material basis in autosomal recessive inheritance of mutation in the CHMP1A gene.

Associated genes (1):
- chmp1a (charged multivesicular body protein 1A): implicated, TAS (zf4111) PMID:37789895 | implicated via orthology, IEA based on CHMP1A (Hsa)

Identifier: DOID:0060277
Synonyms: CHMP1A-RELATED CONDITION; PCH8
Parent terms: is a pontocerebellar hypoplasia
